Organism: Mus musculus
Source: Mouse Genome Informatics, Mammalian Phenotype annotations of single-gene genotypes

Genes whose perturbation gives this phenotype (9):
- Itk (IL2 inducible T cell kinase): Itk<tm1Ljb>/Itk<tm1Ljb> PMID:19416854
- Relb (Relb proto-oncogene, NFKB subunit): Relb<tm1Brv>/Relb<tm1Brv> PMID:21419662
- Btnl2 (butyrophilin-like 2): Btnl2<em1Wche>/Btnl2<em1Wche> PMID:35017553
- Tnfsf14 (tumor necrosis factor (ligand) superfamily, member 14): Tnfsf14<tm1Kpf>/Tnfsf14<tm1Kpf> PMID:21419662
- Il21 (interleukin 21): Il21<tm1Lex>/Il21<tm1Lex> PMID:17581589
- Tnf (tumor necrosis factor): Lta/Tnf<tm1Jods>/Lta/Tnf<tm1Jods> PMID:21419662
- Nfkb2 (nuclear factor of kappa light polypeptide gene enhancer in B cells 2, p49/p100): Nfkb2<tm2Brv>/Nfkb2<tm2Brv> PMID:21419662
- Lta (lymphotoxin A): Lta/Tnf<tm1Jods>/Lta/Tnf<tm1Jods> PMID:21419662
- Ltbr (lymphotoxin B receptor): Ltbr<tm1Kpf>/Ltbr<tm1Kpf> PMID:21419662

Further genes annotated to more specific terms (72):
1700016L21Rik, Abcb1a, Arhgef1, B2m, Bach2, Bcl11a, Btnl1, Btnl6, Camsap3, Card11, Card14, Ccl25, Ccr10, Ccr9, Cd247, Cgrrf1, Clpp, Cog6, Cxcr2, Dntt, Dph6, Duoxa2, Fas, Fyn, Gata3,
Gmds, Gpr18, H2-Q10, Hbs1l, Id3, Ikzf1, Il15, Il15ra, Il17a, Il17f, Il17ra, Il1rl2, Il2, Il23a, Il2rg, Il7r, Jag2, Lat, Lck, Mkrn2, Nckap1l, Nlk, Pole3, Prkab1, Prkdc,
Ptcra, Ptprc, Rag1, Rag2, Rhoh, Rnf168, Rwdd1, Sik3, Sit1, Skint2, Sox13, Tcra, Tcrb, Tcrd, Tcrd-V1, Tcrg, Traf3ip3, Trappc9, Trgc1, Ttc7, Xpnpep1, Zdhhc2

Phenotype: abnormal gamma-delta T cell morphology
any structural anomaly of an immature or mature T cell expressing an gamma-delta T cell receptor complex
Identifier: MP:0008343
Synonyms: abnormal gamma-delta T lymphocyte morphology; abnormal gamma-delta T-cell morphology; abnormal gamma-delta T-lymphocyte morphology; abnormal TCRgd cell morphology
Parent terms: is a abnormal T cell morphology
Child terms with annotated genes: abnormal mature gamma-delta T cell morphology (27); abnormal gamma-delta T cell number (72); abnormal gamma-delta T cell differentiation (9)
